il23a
Homo sapiens, Harmonizome dataset GeneRIF Biological Term Annotations

interleukin 23, alpha subunit p19. This gene encodes a subunit of the heterodimeric cytokine interleukin 23 (IL23). IL23 is composed of this protein and the p40 subunit of interleukin 12 (IL12B). The receptor of IL23 is formed by the beta 1 subunit of IL12 (IL12RB1) and an IL23 specific subunit, IL23R. Both IL23 and IL12 can activate the transcription activator STAT4, and stimulate the production of interferon-gamma (IFNG). In contrast to IL12, which acts mainly on naive CD4(+) T cells, IL23 preferentially acts on memory CD4(+) T cells. [provided by RefSeq, Jul 2008] (NCBI Entrez Gene Database, 51561)

Set type: biological term
Association: gene-biological term associations from literature-supported statements describing functions of genes
Measurement: association by literature curation

Genes (8):
- ATF2 (activating transcription factor 2)
- CCL20 (C-C motif chemokine ligand 20)
- IL10 (interleukin 10)
- IL12A (interleukin 12A)
- IL12B (interleukin 12B)
- IL23A (interleukin 23 subunit alpha)
- REL (REL proto-oncogene, NF-kB subunit)
- TNIP1 (TNFAIP3 interacting protein 1)
